# APREMILAST

Organism: Homo sapiens
Source: Probes & Drugs

Targets (4):
- PDE4A (phosphodiesterase 4A): biochemical pActivity 7.09
- PDE4B (phosphodiesterase 4B): biochemical pActivity 7.09
- PDE4C (phosphodiesterase 4C): biochemical pActivity 7.09
- PDE4D (phosphodiesterase 4D): biochemical pActivity 7.09
